Organism: Homo sapiens
Source: DGIdb

Targets (8):
- FGFR4 (fibroblast growth factor receptor 4): CIViC
- AKT3 (AKT serine/threonine kinase 3): inhibitor; MyCancerGenomeClinicalTrial
- HRAS (HRas proto-oncogene, GTPase): JAX-CKB
- AKT1 (AKT serine/threonine kinase 1): inhibitor; MyCancerGenomeClinicalTrial
- FGFR2 (fibroblast growth factor receptor 2): inhibitor; CIViC, JAX-CKB, MyCancerGenome, MyCancerGenomeClinicalTrial, OncoKB, TALC
- FGFR1 (fibroblast growth factor receptor 1): inhibitor; CIViC, JAX-CKB, MyCancerGenome, MyCancerGenomeClinicalTrial, OncoKB, TALC, TTD
- AKT2 (AKT serine/threonine kinase 2): inhibitor; MyCancerGenomeClinicalTrial
- FGFR3 (fibroblast growth factor receptor 3): inhibitor; JAX-CKB, MyCancerGenome, OncoKB, TALC

Compound: FEXAGRATINIB
